regulation of leukocyte proliferation
Mus musculus, Gene Ontology annotations

Any process that modulates the frequency, rate or extent of leukocyte proliferation.

Identifier: GO:0070663
Parent terms: is a regulation of cell population proliferation
Regulates: regulates leukocyte proliferation
Child terms with annotated genes: regulation of mononuclear cell proliferation (251); negative regulation of leukocyte proliferation (94); positive regulation of leukocyte proliferation (173); regulation of mast cell proliferation (5); regulation of osteoclast proliferation (8); regulation of macrophage proliferation (7)
Aspect: biological process
Evidence codes: ISO sequence orthology

Genes annotated directly (1):
- Hhex (hematopoietically expressed homeobox): involved in, ISO

Further genes annotated to more specific terms (273):
Ada, Adk, Ager, Ahr, Aif1, Anxa1, Arg1, Arg2, Atad5, Atm, Bcl2, Bcl6, Blm, Bmi1, Bmp4, Btk, Btla, Btn2a2, Btnl2, Card11, Carmil2, Casp3, Cblb, Ccdc88b, Ccl12,
Ccl19, Ccl5, Ccr2, Ccr7, Cd1d1, Cd209a, Cd209c, Cd209e, Cd22, Cd244a, Cd24a, Cd274, Cd276, Cd28, Cd300a, Cd320, Cd38, Cd3e, Cd4, Cd40, Cd40lg, Cd44, Cd46, Cd55, Cd55b,
Cd59a, Cd59b, Cd6, Cd74, Cd80, Cd81, Cd86, Cdkn1a, Cdkn2a, Ceacam1, Cebpb, Chrnb2, Clcf1, Clec2i, Clec4g, Coro1a, Crp, Crtam, Csf1, Csf1r, Csf2, Csf2ra, Csf2rb, Csf2rb2, Ctla4,
Ctnnb1, Dhps, Dlg1, Dlg5, Dnaja3, Ebi3, Efnb1, Enpp3, Ephb2, Epo, Erbb2, Fadd, Fcgr2b, Fgf10, Flt3l, Foxj1, Foxp3, Gal, Glmn, Gnrh1, Gpam, Gpnmb, Gpr183, Grem1, Gsk3b,
Gstp1, H2-Aa, H2-DMb1, H2-DMb2, Havcr2, Hes1, Hmgb1, Icosl, Ido1, Ifng, Igf1, Igf2, Igfbp2, Ighd, Ighm, Ihh, Ikzf3, Il10, Il12a, Il12b, Il12rb1, Il12rb2, Il13, Il15, Il18,
Il1a, Il1b, Il2, Il20rb, Il21, Il23a, Il23r, Il27, Il2ra, Il3, Il33, Il34, Il4, Il4i1, Il5, Il6, Il6st, Il7, Inpp5d, Irf1, Irgm1, Irs2, Itch, Itgal, Jak2,
Jak3, Kitl, Laptm5, Lep, Lgals3, Lgals9, Lmo1, Lrrc32, Lst1, Lyn, Mad1l1, Mapk1, Mapk3, Mapk8ip1, Marchf7, Mef2c, Mif, Mpl, Myd88, Mzb1, Nck1, Nck2, Nckap1l, Ndfip1, Nfatc2,
Nmb, Nmbr, Nr5a2, Ocstamp, Pawr, Pdcd1lg2, Pde5a, Peli1, Phf7, Pkn1, Pla2g2d, Pla2g2f, Pla2g5, Pnp, Ppp3ca, Prdm1, Prkar1a, Prkcq, Prlr, Prnp, Pth, Ptk2, Ptpn11, Ptpn22, Ptpn6,
Ptprc, Pycard, Rac2, Rasal3, Rc3h1, Ripk2, Ripk3, Ripor2, Rps3, Sash3, Scgb1a1, Scrib, Sdc4, Selenok, Sftpd, Sh3rf1, Shh, Siglecg, Slamf1, Slc39a10, Slc4a1, Slc4a2, Slc7a1, Slfn1, Sos1,
Sos2, Sox11, Spn, Spta1, St6gal1, Stat5a, Stat5b, Syk, Tac1, Tacr1, Tarm1, Tcf3, Tfrc, Tgfb1, Tgfbr2, Ticam1, Tirap, Tlr4, Tlr9, Tmem131l, Tnfrsf13b, Tnfrsf13c, Tnfrsf14, Tnfrsf1b, Tnfrsf21,
Tnfrsf4, Tnfsf13, Tnfsf13b, Tnfsf18, Tnfsf4, Tnfsf9, Traf6, Twsg1, Tyk2, Tyrobp, Vav3, Vcam1, Vsig4, Vsir, Vtcn1, Wnt3a, Xcl1, Zap70, Zbtb7b, Zc3h12d, Zfp335, Znhit1, Zp3
